GO term: negative regulation of lysosomal protein catabolic process
Species: Gallus gallus
Database: Gene Ontology annotations
Description: Any process that stops, prevents or reduces the frequency, rate or extent of lysosomal protein catabolic process.
Identifier: GO:1905166
Synonyms: down regulation of cellular protein breakdown in lysosome; down regulation of cellular protein catabolic process in lysosome; down regulation of cellular protein catabolism in lysosome; down regulation of cellular protein degradation in lysosome; down regulation of lysosomal protein catabolic process; down regulation of lysosomal protein catabolism
Parent terms: is a negative regulation of protein catabolic process in the vacuole; is a regulation of lysosomal protein catabolic process
Regulates: negatively regulates lysosomal protein catabolic process
Aspect: biological process
Evidence codes: IEA electronic annotation

Genes annotated directly (2):
- USP8 (ubiquitin specific peptidase 8): involved in, IEA
- VPS35 (VPS35 retromer complex component): involved in, IEA
